# Graft Occlusion, Vascular

Organism: Homo sapiens
Source: Harmonizome dataset HuGE Navigator Gene-Phenotype Associations
Set type: phenotype
Association: gene-phenotype associations by automated GWAS curation
Measurement: genetic association by text-mining

Genes (31):
- IL18 (interleukin 18)
- GP9 (glycoprotein IX platelet)
- MMP1 (matrix metallopeptidase 1)
- CYP2C9 (cytochrome P450 family 2 subfamily C member 9)
- TIMP2 (TIMP metallopeptidase inhibitor 2)
- CDKN1B (cyclin dependent kinase inhibitor 1B)
- MMP9 (matrix metallopeptidase 9)
- MTHFR (methylenetetrahydrofolate reductase)
- MBL2 (mannose binding lectin 2)
- SERPINE1 (serpin family E member 1)
- MYB (MYB proto-oncogene, transcription factor)
- IL6 (interleukin 6)
- F2 (coagulation factor II, thrombin)
- MMP3 (matrix metallopeptidase 3)
- ACE (angiotensin I converting enzyme)
- ITGA2B (integrin subunit alpha 2b)
- TP53 (tumor protein p53)
- MMP2 (matrix metallopeptidase 2)
- PON1 (paraoxonase 1)
- CYP3A5 (cytochrome P450 family 3 subfamily A member 5)
- ABCB1 (ATP binding cassette subfamily B member 1)
- NOS3 (nitric oxide synthase 3)
- CYP3A4 (cytochrome P450 family 3 subfamily A member 4)
- ALOX5AP (arachidonate 5-lipoxygenase activating protein)
- F5 (coagulation factor V)
- TIMP1 (TIMP metallopeptidase inhibitor 1)
- CYP2C19 (cytochrome P450 family 2 subfamily C member 19)
- TAF1 (TATA-box binding protein associated factor 1)
- ITGB3 (integrin subunit beta 3)
- PAFAH1B1 (platelet activating factor acetylhydrolase 1b regulatory subunit 1)
- ITGA2 (integrin subunit alpha 2)
